positive regulation of viral translation (GO:1904973)
Mus musculus, miEAA, GO Annotations indirect mature

microRNAs (6):
mmu-miR-425-5p, mmu-miR-3105-5p, mmu-miR-297a-5p, mmu-miR-149-5p, mmu-miR-335-3p, mmu-miR-214-3p
